Organism: Bos taurus
Source: Gene Ontology annotations
Aspect: cellular component
Evidence codes: IBA biological aspect of ancestor; IEA electronic annotation

Genes annotated directly (3):
- PFKL (phosphofructokinase, liver type): part of, IBA; IEA
- PFKM (phosphofructokinase, muscle): part of, IBA
- PFKP (phosphofructokinase, platelet): part of, IBA

GO term: 6-phosphofructokinase complex
A protein complex that possesses 6-phosphofructokinase activity; homodimeric, homooctameric, and allosteric homotetrameric forms are known.
Identifier: GO:0005945
Parent terms: is a transferase complex, transferring phosphorus-containing groups; part of cytosol
